# single-stranded telomeric DNA binding

Organism: Bos taurus
Source: Gene Ontology annotations
Aspect: molecular function
Evidence codes: IBA biological aspect of ancestor; IEA electronic annotation; ISS sequence or structural similarity

Binding to single-stranded telomere-associated DNA.

Genes annotated directly (6):
- F1N235: enables, IBA
- HNRNPA2B1 (heterogeneous nuclear ribonucleoprotein A2/B1): enables, ISS; IBA
- LOC538435 (heterogeneous nuclear ribonucleoproteins A2/B1): enables, IBA
- POT1 (protection of telomeres 1): enables, IEA
- RAD50 (RAD50 double strand break repair protein): enables, IBA
- STN1 (STN1 subunit of CST complex): enables, IEA; ISS

Further genes annotated to more specific terms (4):
TERF2 CTC1 TERF2IP HNRNPA1

Identifier: GO:0043047
Synonyms: telomeric ssDNA binding
Parent terms: is a telomeric repeat DNA binding; is a sequence-specific single stranded DNA binding
Child terms with annotated genes: G-rich strand telomeric DNA binding (5)
